Gene list: GOBP_NEGATIVE_REGULATION_OF_CALCIUM_MEDIATED_SIGNALING
Species: Homo sapiens
Database: MSigDB 2026.2.Hs, GO biological process
Description: negative regulation of calcium-mediated signaling
Exact source: GO:0050849

Members (19):
- ACTN3 (actinin alpha 3)
- ATP2B4 (ATPase plasma membrane Ca2+ transporting 4)
- CD22 (CD22 molecule)
- CHP1 (calcineurin like EF-hand protein 1)
- DYRK2 (dual specificity tyrosine phosphorylation regulated kinase 2)
- FHL2 (four and a half LIM domains 2)
- FKBP1B (FKBP prolyl isomerase 1B)
- GSK3B (glycogen synthase kinase 3 beta)
- HOMER2 (homer scaffold protein 2)
- HOMER3 (homer scaffold protein 3)
- INPP5A (inositol polyphosphate-5-phosphatase A)
- ITPR1 (inositol 1,4,5-trisphosphate receptor type 1)
- MYOZ1 (myozenin 1)
- MYOZ2 (myozenin 2)
- PLEK (pleckstrin)
- PRNP (prion protein (Kanno blood group))
- RCAN1 (regulator of calcineurin 1)
- SLA2 (Src like adaptor 2)
- SLC24A4 (solute carrier family 24 member 4)
